Organism: Mus musculus
Source: singleCellBase
Tissue: Ear

Markers, PMID 31204303 (6):
- Cldn10 (claudin 10)
- Cldn3 (claudin 3)
- Cldn9 (claudin 9)
- Epcam (epithelial cell adhesion molecule)
- Hoxa10 (homeobox A10)
- Mt4 (metallothionein 4)

Markers, PMID 32351546 (5):
- Krt19 (keratin 19)
- Krt18 (keratin 18)
- Krt14 (keratin 14)
- Epcam (epithelial cell adhesion molecule)
- Krt5 (keratin 5)

Markers, PMID 32351546 (5):
Epcam, Hydin, Krt18, Krt19, Spag6l

Markers, PMID 32351546 (5):
- Epcam (epithelial cell adhesion molecule)
- Krt18 (keratin 18)
- Krt19 (keratin 19)
- Lyz1 (lysozyme 1)
- Muc1 (mucin 1, transmembrane)

Cell type: Epithelial cells, Ear
Subtypes: Basal epithelial cells; Ciliated epithelial cells; Secretory epithelial cells
Papers: Defective Tmprss3-Associated Hair Cell Degeneration in Inner Ear Organoids | Single-Cell Transcriptomes Reveal a Complex Cellular Landscapein the Middle Ear and Differential Capacities for Acute Responseto Infection
